# Iodoacetates

Organism: Homo sapiens
Source: Harmonizome dataset CTD Gene-Chemical Interactions
Set type: chemical
Association: gene-chemical associations by manual literature curation
Measurement: association by literature curation

Genes (11):
ABCB1 ACO2 CHAT DIO1 FUT8 GAPDH GPX1 GPX4 MTF1 SLC39A10 SLC5A6

Link: http://ctdbase.org/detail.go?type=chem&acc=D007461
